Organism: Homo sapiens
Source: miEAA, miRPathDB GO Cellular component mature

microRNAs (22):
- hsa-miR-1-3p
- hsa-miR-124-3p
- hsa-miR-1296-5p
- hsa-miR-133a-3p
- hsa-miR-133b
- hsa-miR-146a-5p
- hsa-miR-148b-3p
- hsa-miR-155-5p
- hsa-miR-17-3p
- hsa-miR-214-3p
- hsa-miR-29a-3p
- hsa-miR-29b-3p
- hsa-miR-30a-5p
- hsa-miR-324-3p
- hsa-miR-324-5p
- hsa-miR-335-5p
- hsa-miR-34a-5p
- hsa-miR-451a
- hsa-miR-615-3p
- hsa-miR-6875-5p
- hsa-miR-760
- hsa-miR-8053

microRNA set: extracellular region
